Organism: Xenopus tropicalis
Source: Gene Ontology annotations
Aspect: molecular function
Evidence codes: IBA biological aspect of ancestor; IEA electronic annotation

Genes annotated directly (2):
- ube2n: enables, IBA
- ube2u: enables, IBA

Genes annotated directly: enables, IEA; IBA (14):
- ube2g2
- ube2b
- ube2e3
- ube2z
- ube2o
- cdc34 (cell division cycle 34)
- ube2d1
- ube2h
- ube2l3
- ube2d4
- ube2e1
- birc6 (baculoviral IAP repeat containing 6)
- ube2a
- ube2r2

Genes annotated directly: enables, IEA (11):
ube2c, ube2d3, ube2e2, ube2g1, ube2j2, ube2k, ube2q2, ube2ql1, ube2s, ube2t, ube2w

GO term: ubiquitin conjugating enzyme activity
Isoenergetic transfer of ubiquitin from one protein to another via the reaction X-ubiquitin + Y = Y-ubiquitin + X, where both the X-ubiquitin and Y-ubiquitin linkages are thioester bonds between the C-terminal glycine of ubiquitin and a sulfhydryl side group of a cysteine residue.
Identifier: GO:0061631
Parent terms: is a ubiquitin-protein transferase activity; is a ubiquitin-like protein conjugating enzyme activity
